Organism: Arabidopsis thaliana
Source: Gene Ontology annotations
Aspect: biological process
Evidence codes: IMP mutant phenotype

Genes annotated directly (1):
- ETO1 (tetratricopeptide repeat (TPR)-containing protein): acts upstream of or within, IMP PMID:17656722

Further genes annotated to more specific terms (1):
FEZ

GO term: stem cell division
The self-renewing division of a stem cell. A stem cell is an undifferentiated cell, in the embryo or adult, that can undergo unlimited division and give rise to one or several different cell types.
Identifier: GO:0017145
Synonyms: stem cell renewal
Parent terms: is a cell division
Child terms with annotated genes: somatic stem cell division (1)
